Organism: Mus musculus
Source: CellMarker 2.0
Tissue: Ovary
Condition: Ovarian Cancer

Marker genes (2):
- Ppargc1b (peroxisome proliferative activated receptor, gamma, coactivator 1 beta): experiment (PMID 35131872)
- Ppargc1a (peroxisome proliferative activated receptor, gamma, coactivator 1 alpha): experiment (PMID 35131872)

Cell type: Cancer cell, Ovary, Ovarian Cancer
Cell Ontology: CL:0001064
Papers: PGC1伪/尾 Expression Predicts Therapeutic Response to Oxidative Phosphorylation Inhibition in Ovarian Cancer聽. Cancer research 2022 (PMID 35131872)
